GO term: phosphatase inhibitor activity
Species: Rattus norvegicus
Database: Gene Ontology annotations
Description: Binds to and stops, prevents or reduces the activity of a phosphatase.
Identifier: GO:0019212
Parent terms: is a enzyme inhibitor activity; is a phosphatase regulator activity
Child terms with annotated genes: pseudophosphatase activity (2); protein phosphatase inhibitor activity (44)
Aspect: molecular function
Evidence codes: IBA biological aspect of ancestor; IDA direct assay; IEA electronic annotation; ISO sequence orthology; ISS sequence or structural similarity

Genes annotated directly (12):
- Anp32e (acidic nuclear phosphoprotein 32 family member E): enables, IBA; ISO
- Arpp19 (cAMP-regulated phosphoprotein 19): enables, ISS
- Ctnnd1 (catenin delta 1): enables, ISO
- Ensa (endosulfine alpha): enables, ISS
- Ppp1r14b (protein phosphatase 1, regulatory (inhibitor) subunit 14B): enables, IDA PMID:12144526; IEA
- Ppp1r14bl (protein phosphatase 1, regulatory inhibitor subunit 14B like): enables, IEA
- Ppp1r14bl1 (protein phosphatase 1, regulatory (inhibitor) subunit 14B like 1): enables, IEA
- Ppp1r14c (protein phosphatase 1, regulatory (inhibitor) subunit 14c): enables, IEA
- Ppp1r17 (protein phosphatase 1, regulatory subunit 17): enables, IDA PMID:12507727
- Styxl1 (serine/threonine/tyrosine interacting-like 1): enables, ISO
- Tesc (tescalcin): enables, ISO
- Tescl (tescalcin-like): enables, IBA

Further genes annotated to more specific terms (38):
Ppp1r1c Ppp1r2 Ywhae Mgat5 Ptn Lgals3 Lmtk2 Prr3 Styx Ppp1r1b Tmem225 Rcan1 Trir Pabir1 Ppme1 Ppp1r9b Sirpa Ppp1r26 Ppp1r11 Cry2 Ppp1r14a Ppp1r14d Pabir3 Myoz1 Pabir2
Cip2a Ppp1r1a Tprn Ppp1r10 Phactr3 Bod1 Tiprl Ppp4r4 Ppp1r2l1 Ywhab Cabin1 Cmya5 Hsp90b1
